Set: PMC3958134-tx400402j Si 004.xlsx-PS up-Unnamed 2
Species: Homo sapiens
Database: Enrichr library Rummagene signatures
Study: PMC3958134
Set type: gene sets mined from supplementary tables of open-access papers
Resource: https://rummagene.com/

Labelled up (246):
TRABD2B, ST8SIA4, SPP1, ENC1, PGK1, MICA, SLC7A11, DEPTOR, SLC2A14, ENO1, RELN, ANKH, TFAP2C, JPH1, SLC16A4, LRRTM1, USP28, PRKCB, PPIC, HAPLN1, FGD5, BEX2, RHOBTB3, ALDH1A3, EIF4EBP1,
RAB29, LGR5, PLAU, RUNDC3B, MICB, DRC11, STC1, COLEC12, RORB, SUSD3, ERBB3, BCL11A, MNS1, CLIC6, LHFPL6, CCL26, PRKCA, MTCL3, ESRRG, SNCA, COBL, INSC, MEOX1, EDNRA, MACC1,
GUCY1B1, NETO1, PPP1R14C, PLD1, GRIA4, TNFSF9, WNT4, PID1, BDNF, COL6A3, MYCN, JAZF1, CDCA7L, RBP1, CNTN1, PLAT, CDH6, TCF24, DLC1, PCDH9, TIFA, AK4, SFN, IFITM1, BEX1,
VASH2, TMEFF2, TRIM9, DHRS2, BHLHE40, BBS9, PITX2, SLC16A7, SEPTIN6, DACH2, CXCL6, KRT18, BNIP3, ADORA2B, SOX10, LAYN, FOXC1, SGMS2, TACSTD2, CR1, MUC15, CNMD, SLC7A5, CYRIA, LY75-CD302,
OSBPL10, SLFN12, TMEM154, SLC25A30, ATP6V0D2, CALB1, RFLNB, CHAC2, DUSP5, NWD2, ITIH5, NFIA, SLC2A3, PARM1, PYGL, MAP2, LACTB, CPVL, FAM43A, GPD1L, SEC24D, GNG4, LYN, OPCML, PCDH20,
KLF5, DPPA5, LRRC17, IFITM3, TMEM255A, DPYD, CHODL, CXCL5, PTN, IFI30, SPINK1, GABRA5, TWIST1, VAV3, FABP5, TMEM132D, CR1L, SAT1, FABP5P3, EYA1, S1PR5, BACE2, ZYG11A, TMEM64, RPS24,
TNFRSF11B, RBMS3, MUC4, LYSMD2, ST8SIA3, MYOF, CDK6, PDPN, OLFML3, CDC50B, DENND2C, FBXL16, SLC40A1, NABP1, MAP3K8, CYP1A1, ELAVL3, NPR3, CEBPD, SLC1A3, ATRNL1, S100A10, COL1A2, GLT8D2, DTNA,
ANG, VAMP8, ADCYAP1, EPAS1, BAMBI, PLCE1, MAOA, FAM162A, LRP11, CORO2A, RAB3C, GGCT, SMARCA2, GAD1, FAM241A, CDH1, RGCC, CPE, TNN, KCNK1, CALCA, ATF3, FAM114A1, ADAMTS1, LY75,
GPR155, ATP8B1, PRDM1, PAX3, ETS1, MBNL1, TNFSF11, ACSL1, TOX, FOXD3, SLFN12L, GABRB3, ARHGAP6, AK4P3, EPB41L5, TSHZ1, GADD45A, VGLL3, ATP8B3, LGALS3, ACSM3, SOX8, RAB31, ITGA8, FGFBP3,
BTG3, NR3C1, PROX1, DMD, SLC35G2, PDE4D, SEMA3E, FLT1, GAP43, CAV2, SOSTDC1, ENPP2, SLIT2, HNMT, KLRG2, ELK3, UTF1, PDE3A, GALNT18, TEX15, GPR37
